FUT1 (Homo sapiens): relations recorded in curated interaction databases

FUT1 interacts with B4GALT7 (BioGRID) [PMID 33961781]; C1GALT1C1 (BioGRID) [PMID 33961781]; CEBPA (BioGRID) [PMID 16490787]; CEL (HPRD) [PMID 7768954]; CSGALNACT2 (IntAct/BioGRID) [PMID 28514442, 33961781]; GLB1L2 (IntAct/BioGRID) [PMID 28514442, 33961781]; GLT8D2 (IntAct/BioGRID) [PMID 28514442, 33961781]; GOLIM4 (IntAct/BioGRID) [PMID 28514442, 33961781]; HFE (BioGRID) [PMID 33961781]; HLA-F (BioGRID) [PMID 33961781]; HS2ST1 (BioGRID) [PMID 33961781]; HSP90B1 (HPRD) [PMID 7768954]; HTRA1 (IntAct/BioGRID) [PMID 28514442, 33961781]; MT-ND4 (BioGRID) [PMID 33961781]; MT-ND5 (IntAct/BioGRID) [PMID 28514442, 33961781]; NAT16 (BioGRID) [PMID 33961781]; NDUFA7 (IntAct/BioGRID) [PMID 28514442]; NDUFB3 (BioGRID) [PMID 33961781]; NDUFB4 (BioGRID) [PMID 33961781]; NDUFB5 (IntAct/BioGRID) [PMID 28514442, 33961781]; NDUFB6 (IntAct/BioGRID) [PMID 28514442, 33961781]; NDUFB8 (IntAct/BioGRID) [PMID 28514442, 33961781]; NDUFB9 (IntAct/BioGRID) [PMID 28514442]; NDUFC2 (BioGRID) [PMID 33961781]; NDUFS4 (IntAct/BioGRID) [PMID 28514442, 33961781].
FUT1 interacts with NMU (BioGRID) [PMID 33961781]; PIGB (IntAct/BioGRID) [PMID 28514442, 33961781]; SCNN1A (BioGRID) [PMID 33961781]; SLC9A1 (IntAct/BioGRID) [PMID 28514442, 33961781]; ST6GAL1 (HPRD) [PMID 7768954]; TMEM59 (BioGRID) [PMID 33961781]; TMX4 (BioGRID) [PMID 33961781]; TNFSF9 (BioGRID) [PMID 33961781]; TOP3B (BioGRID) [PMID 35748872]; UGT1A7 (BioGRID) [PMID 33961781]; UGT3A2 (IntAct/BioGRID) [PMID 28514442, 33961781]; UGT8 (IntAct/BioGRID) [PMID 28514442, 33961781].